heparan sulfate proteoglycan catabolic process
Bos taurus, Gene Ontology annotations

The chemical reactions and pathways resulting in the breakdown of heparan sulfate proteoglycans, which consist of a core protein linked to a heparan sulfate glycosaminoglycan. The heparan sulfate chain is composed of the repeating disaccharide unit beta-(1,4)-N-acetyl-D-glucosamine-alpha-(1,4)-hexuronic acid, the former being either sulfated or deacetylated on its amino group as well as sulfated on one of its hydroxyl groups, and the latter being a mixture of sulfated and nonsulfated D-glucuronic and L-iduronic acids.

Identifier: GO:0030200
Synonyms: heparan sulfate proteoglycan breakdown; heparan sulfate proteoglycan catabolism; heparan sulfate proteoglycan degradation; heparan sulphate proteoglycan catabolic process; heparan sulphate proteoglycan catabolism
Parent terms: is a proteoglycan catabolic process; is a heparan sulfate proteoglycan metabolic process
Aspect: biological process
Evidence codes: IBA biological aspect of ancestor; IEA electronic annotation; ISS sequence or structural similarity

Genes annotated directly (7):
- SGSH (N-sulfoglucosamine sulfohydrolase): involved in, IBA; IEA
- GNS (glucosamine (N-acetyl)-6-sulfatase): involved in, IEA; IBA
- IDUA (alpha-L-iduronidase): involved in, IEA
- IDS (iduronate 2-sulfatase): involved in, IEA
- NAGLU (N-acetyl-alpha-glucosaminidase): involved in, IEA
- HPSE (heparanase): involved in, IEA; ISS
- GPC1 (glypican 1): involved in, ISS

Genes annotated directly: involved in, IBA (4):
HGSNAT, LOC101904377, SULF2, SULF1
